# developmental process

Organism: Homo sapiens
Source: Gene Ontology annotations
Aspect: biological process
Further genes annotated only to more specific terms: 4524
Evidence codes: IBA biological aspect of ancestor; IEA electronic annotation; IMP mutant phenotype; ISS sequence or structural similarity

A biological process whose specific outcome is the progression of an integrated living unit: an anatomical structure (which may be a subcellular structure, cell, tissue, or organ), or organism over time from an initial condition to a later condition.

Genes annotated directly (4):
- COLEC11 (collectin subfamily member 11): involved in, ISS
- IL11RA (interleukin 11 receptor subunit alpha): involved in, IMP PMID:21741611
- NSRP1 (nuclear speckle splicing regulatory protein 1): involved in, IMP PMID:21296756
- PLVAP (plasmalemma vesicle associated protein): involved in, ISS

Genes annotated directly: involved in, IEA (25):
SLC12A5 RB1 CHRDL1 SMAD3 SOCS1 ACVR2B USP9X SMAD9 SOX10 PNLDC1 RARRES2 BMP8B CUL4A USP9Y TLE6 CHRDL2 IL6R SMAD5 SOX21 PPARGC1A SMAD1 BMP8A ACVR2A ZNF585B AP3D1

Genes annotated directly: involved in, IBA (15):
- BHLHA9 (basic helix-loop-helix family member a9)
- COMT (catechol-O-methyltransferase)
- FERD3L (Fer3 like bHLH transcription factor)
- FIGLA (folliculogenesis specific bHLH transcription factor)
- LRTOMT (leucine rich transmembrane and O-methyltransferase domain containing)
- MKKS (MKKS centrosomal shuttling protein)
- PTF1A (pancreas associated transcription factor 1a)
- SCX (scleraxis bHLH transcription factor)
- SLC7A6OS (solute carrier family 7 member 6 opposite strand)
- TCF15 (transcription factor 15)
- TCF21 (transcription factor 21)
- TCF23 (transcription factor 23)
- TCF24 (transcription factor 24)
- TWIST1 (twist family bHLH transcription factor 1)
- TWIST2 (twist family bHLH transcription factor 2)

Identifier: GO:0032502
Parent terms: is a biological_process
Child terms with annotated genes: developmental process involved in reproduction (732); anatomical structure morphogenesis (1556); developmental maturation (193); developmental induction (17); dedifferentiation (6); anatomical structure arrangement (12); developmental growth (200); anatomical structure formation involved in morphogenesis (626); anatomical structure development (4134); cellular developmental process (2711); anatomical structure regression (10); maintenance of cell number (57)
